GO term: positive regulation of innate immune response
Species: Drosophila melanogaster
Database: Gene Ontology annotations
Description: Any process that activates or increases the frequency, rate or extent of the innate immune response, the organism's first line of defense against infection.
Identifier: GO:0045089
Synonyms: up regulation of innate immune response; up-regulation of innate immune response; upregulation of innate immune response
Parent terms: is a positive regulation of response to biotic stimulus; is a positive regulation of defense response; is a positive regulation of response to external stimulus; is a regulation of innate immune response; is a positive regulation of immune response
Regulates: positively regulates innate immune response
Child terms with annotated genes: activation of innate immune response (32); positive regulation of melanization defense response (14); positive regulation of pattern recognition receptor signaling pathway (21)
Aspect: biological process
Evidence codes: HMP high-throughput mutant phenotype; IBA biological aspect of ancestor; IDA direct assay; IEA electronic annotation; IMP mutant phenotype

Genes annotated directly (39):
- Pvf2 (PDGF- and VEGF-related factor 2): involved in, IMP PMID:25130174
- HBS1 (HBS1): involved in, HMP PMID:19520911
- Pp1alpha-96A (Protein phosphatase 1alpha at 96A): involved in, HMP PMID:19520911
- Ide (Insulin degrading metalloproteinase): involved in, HMP PMID:19520911
- Mt2 (Methyltransferase 2): involved in, IMP PMID:23370384
- CG42830 (uncharacterized protein): involved in, IBA
- Nsun5 (Nop2/Sun-like domain containing protein 5): involved in, HMP PMID:19520911
- DptA (Diptericin A): involved in, HMP PMID:19520911
- CG42359 (uncharacterized protein): involved in, HMP PMID:19520911
- aub (aubergine): involved in, HMP PMID:19520911
- Dcr-2 (Dicer-2): involved in, IMP PMID:26601278
- Crag (Calmodulin-binding protein related to a Rab3 GDP/GTP exchange protein): involved in, HMP PMID:19520911
- Ubc7 (Ubiquitin conjugating enzyme 7): involved in, HMP PMID:19520911
- Kots (Kotsubu): involved in, HMP PMID:19520911
- kug (kugelei): involved in, HMP PMID:19520911
- PDCD-5 (Programmed Cell Death 5): involved in, HMP PMID:19520911
- CG13994 (uncharacterized protein): involved in, HMP PMID:19520911
- akirin (akirin): involved in, IMP PMID:18066067; IBA
- Rel (Relish): involved in, IMP PMID:18066067
- key (kenny): involved in, HMP PMID:19520911
- Su(var)2-10 (Suppressor of variegation 2-10): involved in, HMP PMID:19520911
- DMAP1 (DNA methyltransferase 1 associated protein 1): involved in, IMP PMID:24947515
- LanB1 (LanB1): involved in, HMP PMID:19520911
- DPCoAC (Dephosphocoenzyme A carrier): involved in, HMP PMID:19520911
- PGRP-LE (Peptidoglycan recognition protein LE): involved in, IMP PMID:18066067
- CG32795 (uncharacterized protein): involved in, HMP PMID:19520911
- RluA-2 (RluA pseudouridine synthase 2): involved in, HMP PMID:19520911
- Fadd (Fas-associated death domain): involved in, HMP PMID:19520911; IBA
- Dredd (Death related ced-3/Nedd2-like caspase): involved in, HMP PMID:19520911
- betaCOP (Coat Protein (coatomer) beta): involved in, HMP PMID:19520911
- Sec31 (Secretory 31): involved in, HMP PMID:19520911
- IKKepsilon (I-kappaB kinase epsilon): involved in, IEA
- htl (heartless): involved in, HMP PMID:19520911
- Etl1 (Etl1): involved in, HMP PMID:19520911
- imd (immune deficiency): involved in, IMP PMID:18066067
- snoRNA:U3:9B (ncRNA): involved in, IDA PMID:40737091
- EMRE (Essential MCU regulator): involved in, HMP PMID:19520911
- Hat1 (Histone acetyltransferase 1): involved in, HMP PMID:19520911
- Hr78 (Hormone-receptor-like in 78): involved in, HMP PMID:19520911

Further genes annotated to more specific terms (58):
ben bnl bsk btl CG1299 CG30371 CG30375 CG3700 CG4927 CG4968 CG8046 CG9733 cGlr1 cGlr2 Charon CNT2 dgrn Diap2 ECSIT eff eIF3f1 foxo GNBP1 GNBP2 GNBP3
Hayan hep hyd IKKbeta Jra kay lncRNA:CR33942 lola LUBEL mir-308 Mmp2 modSP mtd Myd88 Parp1 PGRP-LA PGRP-LC PGRP-SD psh Rassf sick Sp7 Sting Tab2 Tak1
teq Toll-7 Traf6 Uba3 Ubc4 UbcE2M Uev1A velo
